Gene set: Blood (part 2 of 2)
Species: Homo sapiens
Database: Enrichr library Jensen TISSUES
Set type: genes or proteins expressed in a tissue or cell type
Resource: http://tissues.jensenlab.org/

Genes, continued:
MPV17L2 MPZL1 MRC2 MRFAP1 MRFAP1L1 MRM2 MRM3 MROH2B MRPL10 MRPL11 MRPL12 MRPL14 MRPL18 MRPL2 MRPL20 MRPL22 MRPL23 MRPL24 MRPL28 MRPL3 MRPL33 MRPL37 MRPL4 MRPL40 MRPL41
MRPL45 MRPL47 MRPL48 MRPL49 MRPL50 MRPL52 MRPL53 MRPL57 MRPL9 MRPS10 MRPS11 MRPS14 MRPS15 MRPS18B MRPS23 MRPS25 MRPS26 MRPS27 MRPS33 MRPS34 MRPS35 MRPS5 MRTFA MS4A1 MS4A14
MS4A3 MS4A6A MSH5 MSH6 MSL1 MSL3 MSMO1 MSN MSRB1 MSRB2 MT-ND6 MT3 MT4 MTA1 MTARC1 MTARC2 MTCH1 MTCH2 MTDH MTFP1 MTHFD1 MTHFD2 MTHFS MTIF2 MTIF3
MTMR14 MTMR2 MTMR3 MTMR6 MTOR MTPN MTRFR MTSS1 MTSS2 MTX1 MUC19 MUC3A MUS81 MUTYH MVP MX1 MX2 MXD1 MXI1 MXRA7 MYADM MYBL1 MYBL2 MYC MYCBP
MYCBP2 MYCBPAP MYD88 MYDGF MYG1 MYH14 MYH7B MYH9 MYL10 MYL12A MYL12B MYL6 MYL6B MYL9 MYLIP MYO10 MYO18A MYO18B MYO1F MYO7B MYO9A MYO9B MYRF N4BP1 N4BP2L2
NAA10 NAA16 NAA20 NAA38 NAA50 NAA60 NAAA NAALADL2 NAB2 NABP1 NACA NACC2 NADK NADSYN1 NAE1 NAGK NAGPA NAIP NAMPT NAMPTP1 NANS NAP1L1 NAP1L4 NAPA NAPG
NAPRT NARF NARS1 NASP NAT1 NAT10 NAT16 NAT9 NBEA NBEAL1 NBEAL2 NBL1 NBN NBR1 NCAPD2 NCAPD3 NCAPG2 NCAPH2 NCBP2 NCF1 NCF2 NCF4 NCK1 NCK2 NCKAP1
NCKAP1L NCLN NCOA1 NCOA2 NCOA3 NCOA4 NCOA7 NCOR1 NCOR2 NCSTN NDE1 NDEL1 NDFIP1 NDRG1 NDRG3 NDST1 NDST2 NDUFA1 NDUFA10 NDUFA11 NDUFA12 NDUFA13 NDUFA2 NDUFA3 NDUFA5
NDUFA6 NDUFA7 NDUFA9 NDUFAB1 NDUFAF3 NDUFAF5 NDUFAF8 NDUFB1 NDUFB10 NDUFB11 NDUFB2 NDUFB3 NDUFB4 NDUFB5 NDUFB6 NDUFB7 NDUFB8 NDUFB9 NDUFC1 NDUFC2 NDUFS1 NDUFS2 NDUFS3 NDUFS4 NDUFS5
NDUFS6 NDUFS7 NDUFS8 NDUFV1 NDUFV2 NECAB1 NECAB3 NECAP2 NEDD1 NEDD8 NEDD9 NEIL1 NEK6 NEK7 NELFB NELFCD NELFE NELL2 NEMF NEU1 NEURL1 NFAM1 NFATC3 NFATC4 NFE2
NFE2L1 NFE2L2 NFIL3 NFKB1 NFKBIA NFKBIE NFS1 NFU1 NFYB NFYC NGLY1 NGRN NHERF1 NHP2 NIBAN1 NIFK NIN NINJ1 NINJ2 NINL NIP7 NIPA2 NIPAL1 NIPBL NIPSNAP1
NIPSNAP2 NISCH NIT1 NKAP NKG7 NKIRAS2 NKTR NLE1 NLGN1 NLRC5 NLRP1 NLRX1 NMB NME1-NME2 NME4 NMI NMRK1 NNAT NOA1 NOAZFP NOB1 NOC4L NOD2 NOL11 NOL12
NOL4L NOL6 NOL7 NOL9 NOLC1 NOM1 NOMO1 NONO NOP10 NOP2 NOP53 NOP56 NOP58 NOP9 NOSIP NOTCH1 NOTCH2 NOTCH2NLA NOTCH4 NPAS2 NPC2 NPEPL1 NPEPPS NPFF NPIPB3
NPL NPLOC4 NPM1 NPPA NPR1 NPRL2 NPRL3 NQO2 NR1H2 NR2C2 NR3C1 NR4A1 NR4A2 NRBF2 NRBP1 NRBP2 NRDC NRGN NRIP1 NRK NRROS NRSN2 NSA2 NSF NSFL1C
NSL1 NSMAF NSMCE1 NSMCE4A NSRP1 NT5C NT5C1B NT5C2 NT5C3A NT5C3B NTAN1 NUAK2 NUBP2 NUBPL NUCB1 NUCB2 NUCKS1 NUCLEOLIN NUDC NUDCD1 NUDT1 NUDT12 NUDT21 NUDT22 NUDT3
NUDT4 NUDT5 NUDT8 NUF2 NUMA1 NUMB NUMBL NUP107 NUP153 NUP188 NUP210 NUP210L NUP214 NUP42 NUP43 NUP50 NUP54 NUP62 NUP85 NUP88 NUP93 NUSAP1 NUTF2 NUTM2F NXF1
NXPE1 NYAP2 OAS2 OAS3 OASL OAT OAZ1 OAZ2 OCA2 OCIAD1 OCLN OCSTAMP ODC1 OFD1 OGA OGDH OGFOD1 OGFOD2 OGFR OGFRL1 OGT OLA1 OLFM4 OPA1 OPA3
OPTN OR10G7 OR52K1 OR5T3 ORAI2 ORAI3 ORM1 ORMDL2 OS9 OSBP OSBPL11 OSBPL2 OSBPL8 OSCAR OSER1 OSTC OSTF1 OSTM1 OTUB1 OTUD4 OTUD6B OVOL3 OXA1L OXCT1 P2RX1
P2RX4 P2RX5 P2RY10 P2RY11 P2RY13 P2RY14 P2RY6 P4HA1 P4HB P4HTM PA2G4 PABPC1 PABPC3 PABPC4 PABPN1 PACS1 PACSIN2 PADI1 PADI2 PADI4 PAF1 PAFAH1B1 PAG1 PAGE3 PAICS
PAIP2 PAK1 PAK2 PAK4 PALM2AKAP2 PALM3 PAM PAM16 PAN2 PAN3 PANK2 PAPOLA PAPSS1 PAQR4 PAQR6 PARK7 PARL PARP1 PARP10 PARP12 PARP4 PARP6 PARP8 PARP9 PARVG
PATJ PATL1 PAXBP1 PBX2 PBXIP1 PCBP1 PCBP2 PCBP4 PCDH10 PCDH11X PCDH12 PCF11 PCGF1 PCGF5 PCID2 PCK2 PCLAF PCM1 PCMT1 PCMTD2 PCNA PCNP PCTP PCYOX1L PDAP1
PDCD10 PDCD4 PDCD6 PDCD6IP PDCL2 PDCL3 PDE12 PDE4B PDGFC PDHA1 PDHB PDIA3 PDIA4 PDIA5 PDIA6 PDLIM1 PDLIM2 PDLIM5 PDLIM7 PDPR PDS5A PDSS1 PDXDC1 PDXK PDXP
PDZD9 PEA15 PEBP1 PEF1 PELI1 PELI2 PELO PELP1 PEPD PER2 PER3 PES1 PEX19 PF4V1 PFDN2 PFDN4 PFDN5 PFDN6 PFKFB3 PFKFB4 PFKL PFKM PFKP PFN1 PGAM1
PGAM4 PGAP2 PGAP6 PGBD2 PGD PGGHG PGK1 PGLS PGLYRP1 PGM1 PGM2 PGRMC1 PGRMC2 PGS1 PHACTR1 PHAX PHB1 PHB2 PHC1 PHC2 PHF1 PHF10 PHF11 PHF20 PHF21A
PHF3 PHF5A PHF6 PHGDH PHIP PHKA2 PHKB PHKG2 PHLDB2 PHPT1 PHYHIP PHYKPL PI3 PI4KA PI4KB PIANP PIAS1 PICALM PID1 PIEZO1 PIGC PIGK PIGP PIGR PIGT
PIGV PIH1D1 PIK3AP1 PIK3C2A PIK3C3 PIK3CB PIK3CD PIK3IP1 PIK3R1 PIK3R5 PIKFYVE PILRA PILRB PIM1 PIM2 PIN4 PINK1 PIP PIP4K2A PIP4K2B PIP4K2C PIPOX PISD PITHD1 PITPNA
PITPNB PITPNC1 PITPNM1 PIWIL4 PJA2 PJVK PKHD1L1 PKIA PKIG PKM PKMYT1 PKN1 PKN2 PLA2G2C PLAAT3 PLAAT4 PLAC8 PLAUR PLBD1 PLCB2 PLCD1 PLCD3 PLCG2 PLCL2 PLCXD1
PLD2 PLD3 PLEC PLEK PLEK2 PLEKHA7 PLEKHB2 PLEKHF2 PLEKHG3 PLEKHG4 PLEKHG5 PLEKHG6 PLEKHH2 PLEKHJ1 PLEKHM1 PLEKHM2 PLEKHO1 PLEKHO2 PLIN2 PLIN3 PLK1 PLOD1 PLOD3 PLP2 PLPBP
PLPP7 PLPPR2 PLRG1 PLSCR1 PLSCR3 PLTP PLXNB2 PLXNC1 PLXND1 PMAIP1 PMEPA1 PMF1 PML PMM2 PMPCA PMPCB PNISR PNKD PNKP PNMA1 PNN PNP PNPLA6 PNPO PNPT1
PNRC1 PNRC2 POC1B POFUT3 POGK POGZ POLB POLD1 POLD2 POLDIP3 POLE POLE3 POLG POLL POLM POLR1C POLR1D POLR2A POLR2B POLR2E POLR2F POLR2G POLR2J POLR2J3 POLR2K
POLR2L POLR3C POLR3H POLR3K POM121 POM121C POMP POP4 POR POTEF POU2AF1 POU6F2 PP2D1 PPA1 PPA2 PPBP PPCDC PPCS PPFIA1 PPHLN1 PPIA PPIB PPID PPIF PPIG
PPIH PPIL3 PPIL4 PPIP5K2 PPM1A PPM1B PPM1F PPM1G PPM1K PPP1CA PPP1CB PPP1CC PPP1R10 PPP1R11 PPP1R12A PPP1R14A PPP1R15A PPP1R15B PPP1R16B PPP1R18 PPP1R2 PPP1R3B PPP1R3D PPP1R7 PPP1R8
PPP2CA PPP2CB PPP2R1A PPP2R3A PPP2R3C PPP2R5A PPP2R5B PPP2R5C PPP2R5D PPP2R5E PPP3CA PPP3CB PPP3R1 PPP4C PPP4R1 PPP4R3A PPP4R3B PPP5C PPP6C PPP6R1 PPP6R2 PPP6R3 PPT1 PPT2 PPWD1
PQBP1 PRADC1 PRAF2 PRAM1 PRAME PRC1 PRCC PRCP PRDM11 PRDM15 PRDM4 PRDX1 PRDX2 PRDX3 PRDX4 PRDX5 PRDX6 PREB PRELID1 PRELID3B PREX1 PRF1 PRG2 PRICKLE1 PRICKLE2
PRICKLE4 PRKACA PRKACB PRKAG1 PRKAR1A PRKAR2A PRKAR2B PRKCA PRKCB PRKCD PRKCH PRKCQ PRKCSH PRKD2 PRKDC PRKG1 PRL PRMT1 PRMT2 PRMT2IP PRMT5 PRMT9 PRNP PROK2 PROSER2
PRP4K PRPF18 PRPF19 PRPF3 PRPF38A PRPF40A PRPF6 PRPF8 PRPS1 PRPS2 PRPSAP1 PRPSAP2 PRR12 PRR13 PRR14 PRR5 PRRC2A PRRC2C PRRT3 PRRX2 PRSS23 PRSS48 PRSS54 PRTFDC1 PRUNE1
PRXL2B PSAP PSAT1 PSD4 PSEN1 PSENEN PSIP1 PSMA1 PSMA2 PSMA3 PSMA4 PSMA5 PSMA6 PSMA7 PSMB1 PSMB10 PSMB2 PSMB3 PSMB4 PSMB5 PSMB6 PSMB7 PSMB8 PSMB9 PSMC1
PSMC2 PSMC3 PSMC4 PSMC5 PSMC6 PSMD1 PSMD10 PSMD11 PSMD13 PSMD14 PSMD2 PSMD3 PSMD4 PSMD6 PSMD7 PSMD8 PSMD9 PSME1 PSME2 PSME3 PSME3IP1 PSMF1 PSMG1 PSMG2 PSTK
PSTPIP1 PTAFR PTBP1 PTBP3 PTCD3 PTCHD3 PTDSS1 PTEN PTGER2 PTGER4 PTGES3 PTGR1 PTGS1 PTGS2 PTK2B PTMA PTOV1 PTP4A1 PTP4A2 PTPA PTPN11 PTPN12 PTPN18 PTPN2 PTPN4
PTPN6 PTPN7 PTPRA PTPRC PTPRCAP PTPRE PTRH2 PTRHD1 PTS PTTG1IP PUDP PUF60 PUM1 PUM2 PURA PUS7 PVRIG PWP1 PWP2 PXK PXN PYCARD PYCR1 PYCR2 PYGL
PYGO1 PYGO2 PYM1 QARS QDPR QKI QNG1 QPCT QRICH1 QSOX1 R3HCC1 R3HDM2 R3HDM4 RAB10 RAB11A RAB11B RAB11FIP1 RAB11FIP5 RAB13 RAB14 RAB1A RAB1B RAB20 RAB21 RAB23
RAB24 RAB27A RAB29 RAB2A RAB2B RAB31 RAB32 RAB33B RAB35 RAB37 RAB3D RAB3GAP1 RAB3GAP2 RAB3IL1 RAB4A RAB4B RAB4BP RAB5A RAB5B RAB5C RAB6A RAB6C RAB7A RAB8A RAB8B
RAB9A RABAC1 RABGAP1 RABGAP1L RABL3 RABL6 RAC1 RAC2 RACK1 RAD21 RAD23A RAD23B RAD51AP1 RAD52 RAD9A RAE1 RAF1 RALA RALB RALBP1 RALGAPB RALGDS RALY RAMP1 RAN
RANBP1 RANBP2 RANBP3 RANBP6 RANBP9 RANGAP1 RAP1A RAP1B RAP1GAP2 RAP1GDS1 RAP2A RAP2B RAP2C RAPGEF1 RAPGEF2 RAPGEF3 RARA RARS1 RASA1 RASA3 RASA4 RASAL3 RASEF RASGRP1 RASGRP2
RASGRP4 RASSF1 RASSF2 RASSF5 RASSF7 RB1 RB1CC1 RBBP4 RBBP7 RBBP8NL RBCK1 RBFOX2 RBIS RBL2 RBM10 RBM12 RBM14 RBM15 RBM17 RBM18 RBM22 RBM23 RBM25 RBM26 RBM3
RBM34 RBM38 RBM39 RBM42 RBM47 RBM5 RBM6 RBM7 RBM8A RBMS1 RBMS3 RBMX RBMX2 RBMXL3 RBP7 RBPJ RCAN1 RCBTB1 RCBTB2 RCC1 RCC1L RCC2 RCHY1 RCL1 RCN1
RCN2 RCOR1 RCOR2 RCSD1 RDH11 REC114 RECQL REEP3 REEP4 REEP5 REG3G RELA RELL2 RELT REM1 REPIN1 RER1 RERE RERG RESF1 REST RETREG2 RETREG3 RETSAT REV1
REX1BD REXO2 REXO4 RFC2 RFC5 RFLNB RFPL4A RFTN1 RFTN2 RFX5 RFXANK RGCC RGL4 RGPD4 RGS10 RGS14 RGS16 RGS18 RGS19 RGS2 RGS22 RGS3 RGS6 RHAG RHBDD2
RHBDD3 RHBDF2 RHCE RHD RHEB RHNO1 RHOA RHOB RHOBTB1 RHOC RHOF RHOG RHOH RHOQ RHOT1 RHOT2 RIBC1 RIC8A RICTOR RIF1 RIGI RILPL2 RIMBP2 RIMS1 RIN2
RIN3 RING1 RIOK3 RIOX2 RIPK3 RIPOR1 RIPOR2 RIPOR3 RIT1 RMC1 RMDN2 RMDN3 RMI1 RMND5A RMP64 RNASE1 RNASE2 RNASE6 RNASE9 RNASEH2A RNASEH2C RNASEK RNASEK-C17orf49 RNF10 RNF103
RNF11 RNF111 RNF113A RNF114 RNF126 RNF13 RNF130 RNF135 RNF138 RNF139 RNF141 RNF149 RNF166 RNF167 RNF185 RNF187 RNF19B RNF213 RNF216 RNF220 RNF31 RNF34 RNF38 RNF4 RNF40
RNF44 RNF5 RNF6 RNF7 RNH1 RNPEP RNPEPL1 RNPS1 RO60 ROCK1 ROGDI ROMO1 RP2 RPA1 RPA2 RPA3 RPAIN RPAP3 RPF1 RPF2 RPGR RPIA RPL10 RPL10A RPL11
RPL12 RPL13 RPL13A RPL14 RPL15 RPL17-C18orf32 RPL18 RPL18A RPL19 RPL21 RPL22 RPL23 RPL23A RPL24 RPL26 RPL26L1 RPL27 RPL27A RPL28 RPL29 RPL3 RPL30 RPL31 RPL32 RPL34
RPL35 RPL35A RPL36 RPL36A RPL36AL RPL37 RPL37A RPL38 RPL39 RPL4 RPL41 RPL5 RPL6 RPL7 RPL7A RPL8 RPL9 RPLP0 RPLP1 RPLP2 RPN1 RPN2 RPP30 RPP38 RPRD2
RPS10 RPS11 RPS12 RPS13 RPS14 RPS15 RPS15A RPS16 RPS17 RPS18 RPS19 RPS19BP1 RPS2 RPS20 RPS21 RPS23 RPS24 RPS25 RPS26 RPS27 RPS27A RPS27L RPS28 RPS29 RPS3
RPS3A RPS4X RPS4Y1 RPS5 RPS6 RPS6KA1 RPS6KA3 RPS6KA5 RPS6KB2 RPS7 RPS8 RPS9 RPSA RPSA2 RPUSD3 RPUSD4 RRAGA RRAGC RRAGD RRAS RRBP1 RRM1 RRM2 RRP7A RRS1
RSAD1 RSAD2 RSBN1 RSF1 RSL1D1 RSL24D1 RSPH1 RSPH10B RSPH10B2 RSPH4A RSPH6A RSPO2 RSRC2 RSRP1 RSU1 RTBDN RTCA RTCB RTF1 RTF2 RTKN RTL6 RTN1 RTN3 RTN4
RTN4IP1 RTRAF RUBCN RUBCNL RUFY1 RUNX1 RUNX3 RUSC1 RUSC2 RUVBL1 RUVBL2 RWDD1 RXRA RXRB RYBP RYK S100A10 S100A11 S100A12 S100A13 S100A4 S100A5 S100A6 S100A8 S100A9
S100P S1PR1 S1PR4 SACK1A SACK1B SACM1L SAE1 SAFB SAFB2 SAMD10 SAMD12 SAMD4B SAMD9 SAMHD1 SAMM50 SAMSN1 SANBR SAP18 SAP30BP SAP30L SAPCD1 SAR1A SAR1B SARAF SARNP
SARS1 SARS2 SART1 SART3 SASH3 SAT1 SATB1 SATL1 SAXO1 SBF1 SBF2 SBNO1 SBNO2 SCAF1 SCAF11 SCAF8 SCAMP2 SCAMP3 SCAND3 SCAP SCD SCFD1 SCGB1C1 SCIN SCLT1
SCN10A SCN1B SCNM1 SCOC SCP2 SCPEP1 SCRN2 SCRN3 SCRT2 SCYL2 SDAD1 SDC2 SDCBP SDF2 SDF4 SDHA SDHAF1 SDHAF2 SDHAF4 SDHB SDHC SDHD SDR39U1 SEBOX SEC11A
SEC11C SEC13 SEC14L1 SEC16A SEC16B SEC23A SEC23B SEC24A SEC24B SEC24C SEC31A SEC61A1 SEC61B SEC61G SEC62 SEC63 SECISBP2 SECISBP2L SECTM1 SEL1L SEL1L3 SELENOF SELENOK SELENOS SELENOT
SELENOW SELL SELPLG SEM1 SEMA3G SEMA4A SEMA4B SEMA4C SEMA4D SENP6 SEPHS2 SEPTIN1 SEPTIN11 SEPTIN2 SEPTIN5 SEPTIN6 SEPTIN7 SEPTIN9 SERBP1 SERF1A SERF2 SERHL2 SERINC1 SERINC3 SERINC5
SERP1 SERP2 SERPINA1 SERPINA3 SERPINB1 SERPINB12 SERPINB2 SERPINB6 SERPINB9 SERPING1 SERPINI1 SERTAD1 SERTAD2 SESN1 SET SETD1B SETD2 SETD3 SETD5 SETD7 SETD9 SETDB1 SF1 SF3A1 SF3A2
SF3A3 SF3B1 SF3B2 SF3B3 SF3B4 SF3B5 SF3B6 SFPQ SFSWAP SFT2D1 SFXN3 SFXN5 SGIP1 SGK1 SGMS1 SGSM2 SGSM3 SGTA SH2B2 SH2B3 SH2D1A SH2D2A SH2D3C SH2D4A SH3BGRL
SH3BGRL3 SH3BP2 SH3BP5 SH3GL1 SH3GLB1 SH3GLB2 SH3KBP1 SH3RF2 SH3YL1 SHANK2 SHARPIN SHC1 SHFL SHISA3 SHISA4 SHISA5 SHKBP1 SHLD2 SHMT2 SHOC2 SHROOM3 SIAH1 SIAH2 SIDT2 SIGIRR
SIGLEC5 SIGLEC7 SIGLEC9 SIGMAR1 SIK3 SINHCAF SIPA1L1 SIPA1L2 SIRPA SIRPB1 SIRT1 SIRT2 SIRT3 SIRT7 SIX6 SKA2 SKA3 SKAP1 SKAP2 SKIC3 SKIC8 SKP1 SLA SLA2 SLAMF6
SLAMF7 SLBP SLC10A3 SLC10A7 SLC11A1 SLC12A7 SLC12A9 SLC15A3 SLC15A4 SLC16A3 SLC16A6 SLC16A7 SLC17A8 SLC19A1 SLC1A4 SLC1A5 SLC20A1 SLC22A4 SLC22A9 SLC24A4 SLC25A1 SLC25A11 SLC25A18 SLC25A20 SLC25A22
SLC25A24 SLC25A29 SLC25A3 SLC25A36 SLC25A37 SLC25A39 SLC25A44 SLC25A5 SLC25A51 SLC25A6 SLC26A6 SLC26A7 SLC26A9 SLC27A3 SLC28A1 SLC29A1 SLC29A3 SLC2A1 SLC2A14 SLC2A3 SLC2A5 SLC30A1 SLC30A8 SLC30A9 SLC31A2
SLC35A2 SLC35A4 SLC35B1 SLC35B2 SLC35D2 SLC35E2A SLC35E2B SLC35H1 SLC37A3 SLC38A1 SLC38A10 SLC38A11 SLC38A2 SLC39A1 SLC39A11 SLC39A13 SLC39A4 SLC39A6 SLC39A7 SLC3A2 SLC40A1 SLC43A3 SLC44A2 SLC44A3 SLC49A4
SLC4A1 SLC4A1AP SLC50A1 SLC66A2 SLC6A17 SLC6A6 SLC71A2 SLC75A1 SLC7A5 SLC7A8 SLC8B1 SLC9A6 SLC9A7 SLC9C1 SLCO3A1 SLCO4C1 SLCO6A1 SLF1 SLF2 SLIRP SLK SLPI SLTM SLU7 SMAD2
SMAD3 SMAD4 SMAP2 SMARCA2 SMARCA4 SMARCA5 SMARCAL1 SMARCC1 SMARCC2 SMARCD1 SMARCD2 SMARCE1 SMC1A SMC2 SMC3 SMC5 SMCO4 SMDT1 SMG1 SMG5 SMG7 SMIM29 SMN1 SMNDC1 SMPD4
SMPDL3A SMS SMTNL2 SMYD2 SMYD3 SNAP23 SNAP29 SNAPC2 SNAPC5 SNAPIN SNCA SND1 SNF8 SNHG16 SNHG32 SNN SNRK SNRNP200 SNRNP27 SNRNP40 SNRNP48 SNRNP70 SNRPA SNRPA1 SNRPB
SNRPB2 SNRPC SNRPD1 SNRPD2 SNRPD3 SNRPF SNRPG SNRPN SNU13 SNUPN SNW1 SNX1 SNX10 SNX11 SNX12 SNX17 SNX19 SNX2 SNX22 SNX25 SNX27 SNX32 SNX5 SNX6 SOAT1
SOCS3 SOD1 SOD2 SON SORBS3 SORD SORL1 SOS2 SOX4 SP100 SP110 SP140 SP2 SP3 SP8 SPAG17 SPAG7 SPAG8 SPAG9 SPANXD SPARC SPATA13 SPATA16 SPATA18 SPATA20
SPATA2L SPATA31G1 SPATA9 SPCS1 SPCS2 SPDYA SPDYE3 SPEN SPG11 SPG21 SPG7 SPHAR SPI1 SPIN1 SPIN4 SPINK4 SPINT1 SPINT2 SPMIP4 SPMIP5 SPN SPNS1 SPNS3 SPOCK2 SPON2
SPOP SPP1 SPPL2A SPRED1 SPRYD3 SPSB3 SPTAN1 SPTBN1 SPTLC1 SPTLC2 SPTLC3 SPTSSA SQOR SQSTM1 SRA1 SREBF2 SREK1 SRFBP1 SRGN SRI SRL SRM SRP14 SRP19 SRP54
SRP68 SRP72 SRP9 SRPK1 SRPK2 SRPK3 SRPRA SRPRB SRRD SRRM1 SRRM2 SRRT SRSF1 SRSF10 SRSF11 SRSF2 SRSF3 SRSF4 SRSF5 SRSF6 SRSF7 SRSF9 SS18L2 SSB SSBP1
SSBP2 SSH1 SSH2 SSR1 SSR2 SSR3 SSR4 SSRP1 SSU72 ST13 ST3GAL5 ST3GAL6 ST6GAL1 ST6GALNAC2 ST8SIA4 ST8SIA6 STAB2 STAG1 STAG2 STAG3 STAMBP STARD3 STARD3NL STARD7 STAT1
STAT2 STAT3 STAT4 STAT5B STAT6 STAU1 STEAP3 STEAP4 STEEP1 STING1 STIP1 STK10 STK16 STK17A STK17B STK26 STK32B STK38 STK4 STK40 STMN1 STN1 STOM STOML2 STOX1
STRA13 STRAP STRN4 STT3A STUB1 STX10 STX11 STX12 STX17 STX19 STX3 STX4 STX5 STX7 STX8 STXBP2 STXBP3 SUB1 SUCLA2 SUCLG1 SUCLG2 SUCO SUDS3 SUGCT SUGP2
SUGT1 SULT1B1 SULT1C3 SULT4A1 SUMF2 SUMO1 SUMO2 SUMO3 SUMO4 SUN1 SUN2 SUPT16H SUPT4H1 SUPT5H SUPT6H SUPT7L SUPV3L1 SURF1 SURF4 SUSD1 SUSD6 SUV39H1 SUZ12 SVIL SYCN
SYCP3 SYF2 SYK SYN1 SYNCRIP SYNE1 SYNE2 SYNGR2 SYNPO SYPL1 SYS1 SYT13 SYT14 SYT4 SYTL1 SYVN1 SZRD1 TAB2 TACC1 TACC2 TACC3 TADA3 TAF11 TAF15 TAF1D
TAF2 TAF6 TAF7 TAF9 TAFA4 TAFAZZIN TAGAP TAGLN TAGLN2 TALDO1 TAMALIN TANGO2 TANK TAOK1 TAOK3 TAP1 TAPBP TAPBPL TARDBP TARS1 TARS3 TASOR TATDN1 TATDN2 TAX1BP1
TBC1D1 TBC1D10A TBC1D10B TBC1D10C TBC1D14 TBC1D15 TBC1D17 TBC1D2 TBC1D22A TBC1D22B TBC1D4 TBC1D5 TBC1D8 TBC1D8B TBC1D9 TBC1D9B TBCA TBCB TBCC TBK1 TBKBP1 TBL1X TBL1XR1 TBL2 TBPL1
TBX21 TBXAS1 TCEA1 TCEAL3 TCEAL4 TCEANC2 TCF20 TCF25 TCF4 TCF7 TCF7L1 TCF7L2 TCIRG1 TCP1 TDG TDP2 TDRD9 TECPR1 TECPR2 TECR TECRL TEDC1 TENT4A TENT5A TENT5C
TERF1 TERF2 TERF2IP TERT TES TESC TET2 TET3 TEX261 TEX35 TF TFAM TFAP4 TFDP1 TFDP2 TFE3 TFEB TFF1 TFG TFIP11 TFPT TFRC TGFA TGFB1 TGFBI
TGFBR2 TGFBR3 TGIF1 TGM7 TGOLN2 THAP11 THAP12 THAP4 THAP7 THAP9 THBD THBS1 THEMIS2 THOC2 THOC5 THOC7 THUMPD1 THY1 THYN1 TIAL1 TIAM1 TICAM2 TIGD4 TIGD5 TIGD7
TIMM13 TIMM17A TIMM17B TIMM21 TIMM22 TIMM23B TIMM44 TIMM8B TIMM9 TIMMDC1 TIMP1 TIMP2 TINF2 TIPE2 TIPE3 TIRAP TJP3 TK1 TK2 TKT TLCD3B TLE3 TLE4 TLE5 TLK1
TLK2 TLN1 TLR1 TLR2 TLR4 TLR5 TLR8 TM2D1 TM2D3 TM6SF1 TM6SF2 TM7SF3 TM9SF1 TM9SF2 TM9SF3 TM9SF4 TMA7 TMBIM1 TMBIM6 TMC6 TMC8 TMCC1 TMCO1 TMED1 TMED10
TMED2 TMED3 TMED4 TMED5 TMED9 TMEM101 TMEM106C TMEM107 TMEM109 TMEM11 TMEM115 TMEM117 TMEM123 TMEM126B TMEM127 TMEM128 TMEM130 TMEM131 TMEM131L TMEM134 TMEM138 TMEM140 TMEM147 TMEM14B TMEM150A
TMEM154 TMEM161A TMEM163 TMEM165 TMEM167B TMEM175 TMEM176A TMEM176B TMEM18 TMEM183A TMEM184B TMEM184C TMEM196 TMEM203 TMEM204 TMEM214 TMEM222 TMEM230 TMEM243 TMEM248 TMEM25 TMEM254 TMEM263 TMEM33 TMEM43
TMEM44 TMEM50A TMEM50B TMEM53 TMEM59 TMEM59L TMEM63A TMEM63B TMEM68 TMEM69 TMEM70 TMEM71 TMEM87A TMEM9 TMEM92 TMEM97 TMEM9B TMIE TMPRSS11A TMPRSS15 TMSB10 TMSB4X TMSB4Y TMT1A TMTC3
TMUB1 TMUB2 TMX1 TMX2 TMX3 TMX4 TNF TNFAIP2 TNFAIP3 TNFAIP6 TNFAIP8 TNFRSF10B TNFRSF10C TNFRSF12A TNFRSF14 TNFRSF1A TNFRSF1B TNFSF10 TNFSF12 TNFSF13 TNFSF14 TNIP1 TNIP2 TNK2 TNKS
TNKS2 TNPO1 TNPO2 TNPO3 TNRC6A TNRC6B TOB1 TOLLIP TOM1 TOMM20 TOMM22 TOMM34 TOMM40 TOMM7 TOMM70 TOP1 TOP2A TOP2B TOPBP1 TOPORS TOR1A TOR1AIP1 TOR1AIP2 TOR3A TP53
TP53BP2 TP53I11 TPD52L2 TPGS2 TPI1 TPM1 TPM3 TPM4 TPMT TPP1 TPR TPRKB TPRN TPST2 TPT1 TPX2 TRA2A TRA2B TRADD TRAF3IP3 TRAF7 TRAFD1 TRAK2 TRAM1 TRANK1
TRAP1 TRAPPC10 TRAPPC12 TRAPPC14 TRAPPC2 TRAPPC2L TRAPPC3 TRAPPC4 TRAPPC6A TRAPPC8 TRAT1 TREM1 TRIAP1 TRIB1 TRIM13 TRIM14 TRIM21 TRIM22 TRIM25 TRIM27 TRIM28 TRIM33 TRIM37 TRIM38 TRIM44
TRIM51 TRIM6 TRIM63 TRIM7 TRIM8 TRIOBP TRIP12 TRIP4 TRIP6 TRIR TRMT1 TRMT112 TRMT2A TRMT61A TRNT1 TRPC4AP TRPT1 TRPV2 TRPV6 TRUB1 TSC1 TSC22D1 TSC22D2 TSC22D3 TSC22D4
TSEN15 TSEN34 TSEN54 TSG101 TSLIG3A TSN TSNAX TSPAN13 TSPAN14 TSPAN3 TSPAN32 TSPO TSPOAP1 TSPYL1 TSPYL2 TSR1 TSR3 TSSK3 TST TTBK1 TTC1 TTC14 TTC19 TTC3 TTI1
TTI2 TTLL12 TTN TTYH2 TUB TUBA1A TUBA1B TUBA1C TUBA4A TUBB TUBB1 TUBB4A TUBB6 TUFM TUSC2 TUT1 TUT7 TWF2 TXN TXN2 TXNDC11 TXNDC12 TXNDC15 TXNDC17 TXNDC5
TXNIP TXNL1 TXNL4A TXNRD1 TYK2 TYMP TYROBP TYW5 U2AF1 U2AF2 U2SURP UAP1 UBA1 UBA2 UBA3 UBA52 UBA6 UBAC1 UBAC2 UBAP1 UBAP2L UBB UBC UBE2A UBE2B
UBE2C UBE2D1 UBE2D2 UBE2D3 UBE2E1 UBE2E2 UBE2E3 UBE2F UBE2G1 UBE2I UBE2J1 UBE2K UBE2L3 UBE2L6 UBE2M UBE2N UBE2O UBE2Q1 UBE2Q2 UBE2R2 UBE2S UBE2V1 UBE2V2 UBE2Z UBE3A
UBE3B UBE3D UBE4A UBE4B UBL3 UBL4A UBL5 UBL7 UBN1 UBP1 UBQLN1 UBQLN2 UBR1 UBR2 UBR3 UBR4 UBR7 UBTD1 UBTF UBXN1 UBXN11 UBXN2B UBXN4 UBXN6 UCHL3
UCMA UCP2 UFC1 UFD1 UFM1 UFSP2 UGCG UGGT2 UGP2 UHMK1 UIMC1 ULK4 UNC119 UNC13A UNC13C UNC13D UNC45A UNC50 UNC5A UNC80 UNC93B1 UPF1 UPF2 UPF3A UPK3B
UPP1 UQCC1 UQCR10 UQCR11 UQCRB UQCRC1 UQCRC2 UQCRFS1 UQCRH UQCRQ URM1 UROD UROS USB1 USE1 USO1 USP1 USP10 USP11 USP14 USP15 USP16 USP22 USP25 USP3
USP32 USP33 USP34 USP39 USP4 USP43 USP47 USP48 USP5 USP7 USP9X USPL1 UTP14C UTP18 UTP3 UTP6 UVRAG UXS1 UXT VAMP1 VAMP2 VAMP3 VAMP4 VAMP7 VAMP8
VAPB VARS1 VASP VAT1 VAV1 VAV3 VBP1 VCAN VCL VCP VCPKMT VDAC1 VDAC2 VDAC3 VDR VEZF1 VGF VGLL4 VIM VIRMA VKORC1 VMA22 VMP1 VNN1 VNN2
VNN3P VOPP1 VPS13C VPS16 VPS26A VPS26B VPS28 VPS29 VPS35 VPS36 VPS37B VPS37C VPS39 VPS4A VPS4B VPS51 VPS52 VPS72 VRK1 VRK3 VSIG4 VSIR VSTM1 VTA1 VTI1A
VTI1B WAC WAPL WARS1 WAS WASF2 WASHC2A WASHC3 WASHC4 WBP11 WBP1L WBP2 WBP2NL WDFY1 WDR1 WDR11 WDR13 WDR17 WDR18 WDR26 WDR37 WDR41 WDR45 WDR45B WDR46
WDR55 WDR6 WDR77 WDR82 WDR83 WDR83OS WIPF1 WIPF2 WIPI1 WIPI2 WLS WNK1 WNK2 WNK4 WNT10B WNT2 WNT3A WRAP53 WRAP73 WSB1 WSB2 WTAP WWC3 WWP1 WWP2
XAB2 XAGE2 XBP1 XCL1 XKR8 XPC XPNPEP1 XPNPEP3 XPO1 XPO5 XPO6 XPO7 XPOT XRCC1 XRCC4 XRCC5 XRCC6 XRN2 YAF2 YARS1 YBX1 YBX3 YDJC YEATS2 YEATS4
YIPF1 YIPF2 YIPF3 YJU2B YLPM1 YME1L1 YPEL1 YPEL5 YTHDC1 YTHDF1 YTHDF2 YWHAB YWHAE YWHAH YWHAQ YWHAZ YY1 YY1AP1 ZAP70 ZBED1 ZBED10P ZBED5 ZBTB1 ZBTB11 ZBTB18
ZBTB22 ZBTB38 ZBTB4 ZBTB44 ZBTB48 ZBTB9 ZC3H11A ZC3H13 ZC3H15 ZC3H4 ZC3H6 ZC3H7A ZC3HAV1 ZCCHC10 ZCCHC7 ZCCHC8 ZCCHC9 ZCRB1 ZDBF2 ZDHHC17 ZDHHC18 ZDHHC19 ZDHHC3 ZDHHC5 ZDHHC6
ZDHHC7 ZDHHC8 ZEB2 ZFAND1 ZFAND2B ZFAND3 ZFAND4 ZFAND5 ZFAND6 ZFC3H1 ZFP36 ZFP36L1 ZFP36L2 ZFP69 ZFR ZFYVE16 ZGPAT ZGRF1 ZIC2 ZIM3 ZMAT2 ZMIZ1 ZMIZ2 ZMPSTE24 ZMYM2
ZMYM6 ZMYND11 ZMYND8 ZNF106 ZNF12 ZNF14 ZNF143 ZNF146 ZNF148 ZNF181 ZNF185 ZNF189 ZNF200 ZNF207 ZNF211 ZNF212 ZNF217 ZNF219 ZNF230 ZNF236 ZNF24 ZNF266 ZNF267 ZNF274 ZNF277
ZNF28 ZNF292 ZNF30 ZNF300 ZNF32 ZNF326 ZNF331 ZNF354C ZNF384 ZNF385A ZNF385B ZNF394 ZNF410 ZNF419 ZNF428 ZNF444 ZNF451 ZNF462 ZNF467 ZNF485 ZNF511 ZNF521 ZNF526 ZNF546 ZNF547
ZNF554 ZNF563 ZNF565 ZNF574 ZNF579 ZNF581 ZNF586 ZNF594 ZNF595 ZNF605 ZNF607 ZNF609 ZNF624 ZNF629 ZNF641 ZNF652 ZNF669 ZNF670 ZNF672 ZNF680 ZNF683 ZNF687 ZNF692 ZNF7 ZNF704
ZNF706 ZNF721 ZNF75A ZNF75D ZNF76 ZNF768 ZNF786 ZNF791 ZNF813 ZNF816 ZNF823 ZNF827 ZNF83 ZNF91 ZNFX1 ZNG1A ZNG1F ZNHIT1 ZNHIT3 ZNRF2 ZNRF4 ZRANB1 ZRANB2 ZRANB3 ZSCAN22
ZSCAN29 ZSWIM5 ZSWIM8 ZUP1 ZWINT ZYX
